GO term: histone dopaminyltransferase activity
Species: Sus scrofa
Database: Gene Ontology annotations
Description: Catalysis of the reaction: dopamine + L-glutaminyl-[histone] = 5-dopaminyl-L-glutamyl-[histone] + NH4+.
Identifier: GO:0120297
Parent terms: is a peptide dopaminyltransferase activity; is a histone modifying activity
Aspect: molecular function
Evidence codes: IEA electronic annotation

Genes annotated directly (1):
- TGM2 (transglutaminase 2): enables, IEA
